Disease: autosomal dominant intellectual developmental disorder 19
Species: Drosophila melanogaster
Database: Alliance of Genome Resources disease annotations
Description: An autosomal dominant intellectual developmental disorder that has material basis in an autosomal dominant mutation of the CTNNB1 gene on chromosome 3p22.1.
Identifier: DOID:0070049
Synonyms: autosomal dominant mental retardation 19; autosomal dominant non-syndromic intellectual disability 19; CTNNB1-RELATED SYNDROMIC INTELLECTUAL DISABILITY; MRD19; NEDSDV; neurodevelopmental disorder with spastic diplegia and visual defects
Parent terms: is a autosomal dominant intellectual developmental disorder
Evidence codes: IEA electronic annotation

Associated genes (1):
- arm (armadillo): implicated via orthology, IEA based on CTNNB1 (Hsa)
